endometrial serous adenocarcinoma
Rattus norvegicus, Alliance of Genome Resources disease annotations

A uterine corpus cancer that is characterized histologically by papillae with fibrovascular cores, marked nuclear atypia, psammoma bodies and cilia.

Identifier: DOID:5750
Synonyms: PAPILLARY CARCINOMA OF THE CORPUS UTERI; type 2 endometrial cancer; Type 2 endometrial carcinoma; Type II endometrial cancer; type II endometrial carcinoma; UPSC
Parent terms: is a endometrial adenocarcinoma; is a serous cystadenocarcinoma; is a uterine corpus cancer
Evidence codes: IEA electronic annotation

Associated genes (2):
- Brca2 (BRCA2, DNA repair associated): implicated via orthology, IEA based on BRCA2 (Hsa)
- Pole (DNA polymerase epsilon, catalytic subunit): implicated via orthology, IEA based on POL2 (Sce)
